Rattus leucopus: curated Gene Ontology annotations
Source: UniProt-GOA
Evidence codes: ISS sequence or structural similarity

L-leucine import across plasma membrane (biological process, GO:1903801)
- lLAT (Amino acid transporter heavy chain SLC3A2): involved in, ISS
